endopolyphosphatase activity (GO:0000298)
Mus musculus, miEAA, GO Annotations indirect mature

microRNAs (5):
mmu-miR-19b-3p, mmu-miR-26a-5p, mmu-miR-301b-3p, mmu-miR-3065-5p, mmu-miR-340-5p
